Organism: Caenorhabditis elegans
Source: Gene Ontology annotations
Aspect: cellular component
Evidence codes: IBA biological aspect of ancestor; IDA direct assay

Genes annotated directly (15):
- bbs-5 (BBSome complex member bbs-5): located in, IDA PMID:27930654
- bbs-8 (Tetratricopeptide repeat protein 8): located in, IDA (part of AFD) PMID:25335890
- ccdc-149 (Coiled-coil domain-containing protein 149): located in, IDA PMID:27930654
- cfap-36 (Cilia- and flagella-associated protein 36): is active in, IBA | located in, IDA PMID:27930654
- cil-7: located in, IDA PMID:26041936
- famh-161 (Protein fam-161): located in, IDA PMID:27930654
- ifta-2 (Intraflagellar transport associated protein 2): located in, IDA PMID:16968739
- K04F10.2 (Protein KATNIP homolog): located in, IDA PMID:26714646
- maph-9 (Protein maph-9): located in, IDA PMID:27930654
- nphp-1 (Nephrocystin-1-like protein): is active in, IBA | located in, IDA (part of AFD) PMID:25335890
- pkd-2 (Polycystin-2): located in, IDA PMID:17581863
- rab-28 (Ras-related protein Rab-28): located in, IDA PMID:27930654
- rpi-1 (Protein rpi-1): located in, IDA PMID:27930654
- xbx-1 (Cytoplasmic dynein 2 light intermediate chain 1): located in, IDA (part of AFD) PMID:25335890; IDA PMID:27930654
- yap-1 (Yes-associated protein homolog 1): located in, IDA PMID:27930654

Genes annotated directly: is active in, IBA (5):
- osm-5 (Intraflagellar transport protein 88 homolog)
- dyla-1 (DYnein Light chain, Axonemal p28 type)
- nphp-4 (uncharacterized protein)
- ift-20 (Intraflagellar transport protein 20 homolog)
- dyf-13 (Intraflagellar transport protein 56 homolog)

GO term: ciliary base
Area of the cilium (also called flagellum) where the basal body and the axoneme are anchored to the plasma membrane. The ciliary base encompasses the distal part of the basal body, transition fibers and transition zone and is structurally and functionally very distinct from the rest of the cilium. In this area proteins are sorted and filtered before entering the cilium, and many ciliary proteins localize specifically to this area.
Identifier: GO:0097546
Synonyms: cilial base; cilium base; flagellar base; flagellum base
Parent terms: is a cellular anatomical structure; part of cilium
